azole transmembrane transport
Rattus norvegicus, Gene Ontology annotations

The directed movement of azoles, heterocyclic compounds found in many biologically important substances, across a lipid bilayer, across a membrane.

Identifier: GO:0045117
Parent terms: is a transmembrane transport; is a nitrogen compound transport
Child terms with annotated genes: thiamine transmembrane transport (8); L-histidine transmembrane transport (6)
Aspect: biological process
Evidence codes: ISO sequence orthology

Genes annotated directly (1):
- Slc28a1 (solute carrier family 28 member 1): involved in, ISO

Further genes annotated to more specific terms (14):
Slc66a1, Slc44a4, Slc25a29, Slc38a3, Slc22a2, Slc38a5, Slc19a3, Slc22a1, Slc47a1, Slc15a4, Slc19a2, Slc7a1, Slc25a19l1, Slc25a19
